# spermatogenic failure 91

Organism: Homo sapiens
Source: Rat Genome Database disease ontology annotations
Evidence codes: IAGP association of genotype and phenotype

A spermatogenic failure characterized by teratozoospermia, consisting of a misshapen rounded sperm head and detachment of the acrosome, and sperm that fail to attach to the zona pellucida that has material basis in homozygous or compound heterozygous mutation in the CCIN gene on chromosome 9p13.3.

Genes annotated directly (1):
- CCIN (calicin): IAGP from ClinVar; IAGP from OMIM

Identifier: DOID:0070590
Synonyms: SPGF91
Parent terms: is a autosomal recessive disease; is a spermatogenic failure
